GO term: axonemal dynein complex
Species: Mus musculus
Database: Gene Ontology annotations
Description: A dynein complex found in eukaryotic cilia and flagella; the motor domain heads interact with adjacent microtubules to generate a sliding force which is converted to a bending motion.
Identifier: GO:0005858
Parent terms: is a dynein complex; part of axoneme
Child terms with annotated genes: inner dynein arm (12); outer dynein arm (12)
Aspect: cellular component
Evidence codes: IBA biological aspect of ancestor; IDA direct assay; IEA electronic annotation; IMP mutant phenotype; ISO sequence orthology

Genes annotated directly (6):
- Dnai3 (dynein axonemal intermediate chain 3): part of, IDA PMID:30060180
- Dnah5 (dynein, axonemal, heavy chain 5): part of, IMP PMID:11912187
- Dnai4 (dynein axonemal intermediate chain 4): part of, IMP PMID:30060180; IBA
- Dnai7 (dynein axonemal intermediate chain 7): part of, IDA PMID:30060180
- Dnah2 (dynein, axonemal, heavy chain 2): part of, IDA PMID:30060180; IEA
- Dnai2 (dynein axonemal intermediate chain 2): part of, ISO; IEA

Genes annotated directly: part of, IEA (5):
- Dnah7a (dynein, axonemal, heavy chain 7A)
- Dnah7c (dynein, axonemal, heavy chain 7C)
- Drc1 (dynein regulatory complex subunit 1)
- Drc2 (dynein regulatory complex subunit 2)
- Dnah7b (dynein, axonemal, heavy chain 7B)

Further genes annotated to more specific terms (16):
- Dnah8 (dynein, axonemal, heavy chain 8)
- Dnah17 (dynein, axonemal, heavy chain 17)
- Odad1 (outer dynein arm docking complex subunit 1)
- Dnah3 (dynein, axonemal, heavy chain 3)
- Dnai1 (dynein axonemal intermediate chain 1)
- Dnah12 (dynein, axonemal, heavy chain 12)
- Nme8 (NME/NM23 family member 8)
- Dnah9 (dynein, axonemal, heavy chain 9)
- Dync1i2 (dynein cytoplasmic 1 intermediate chain 2)
- Dnah10 (dynein, axonemal, heavy chain 10)
- Dnah1 (dynein, axonemal, heavy chain 1)
- Dnah6 (dynein, axonemal, heavy chain 6)
- Dnaaf19 (dynein axonemal assembly factor 19)
- Dnal1 (dynein, axonemal, light chain 1)
- Cfap70 (cilia and flagella associated protein 70)
- Dnhd1 (dynein heavy chain domain 1)
